NHLRC4 (Homo sapiens): relations recorded in curated interaction databases

NHLRC4 interacts with CERK (IntAct/BioGRID) [PMID 32296183]; DDIT4L (IntAct/BioGRID) [PMID 32296183]; DMRT3 (IntAct/BioGRID) [PMID 32296183]; DTX2 (IntAct/BioGRID) [PMID 32296183]; ENKD1 (IntAct/BioGRID) [PMID 32296183]; HSF4 (IntAct/BioGRID) [PMID 32296183]; IGFN1 (IntAct/BioGRID) [PMID 32296183]; KRTAP13-2 (IntAct/BioGRID) [PMID 32296183]; KRTAP15-1 (IntAct/BioGRID) [PMID 32296183]; KRTAP26-1 (IntAct/BioGRID) [PMID 32296183]; MGAT5B (BioGRID) [PMID 32296183]; MYLIP (IntAct/BioGRID) [PMID 32296183]; OTX1 (IntAct/BioGRID) [PMID 32296183]; PATZ1 (IntAct/BioGRID) [PMID 32296183]; PITX1 (IntAct/BioGRID) [PMID 32296183]; POGZ (IntAct/BioGRID) [PMID 32296183]; POU4F3 (IntAct/BioGRID) [PMID 32296183]; PRKAB2 (IntAct/BioGRID) [PMID 32296183]; SPAG8 (IntAct/BioGRID) [PMID 32296183]; TLX3 (IntAct/BioGRID) [PMID 32296183]; TRIM25 (BioGRID) [PMID 29117863].